Organism: Rattus norvegicus
Source: miEAA, GO Annotations indirect mature

microRNAs (1):
rno-miR-29a-3p

microRNA set: transcription factor binding (GO:0008134)
